GO term: neuron projection morphogenesis
Species: Xenopus tropicalis
Database: Gene Ontology annotations
Description: The process in which the anatomical structures of a neuron projection are generated and organized. A neuron projection is any process extending from a neural cell, such as axons or dendrites.
Identifier: GO:0048812
Parent terms: is a plasma membrane bounded cell projection morphogenesis; part of neuron projection development
Child terms with annotated genes: axonogenesis (143); dendrite morphogenesis (7); dendritic spine morphogenesis (2); neuron projection guidance (107); neuron projection extension (14)
Aspect: biological process
Evidence codes: IBA biological aspect of ancestor; IEA electronic annotation

Genes annotated directly (4):
- bmp7 (bone morphogenetic protein 7, gene 1): acts upstream of or within, IEA
- crb1 (crumbs 1, cell polarity complex component): acts upstream of or within, IEA
- nyap2 (neuronal tyrosine-phosphorylated phosphoinositide-3-kinase adaptor 2): acts upstream of or within, IEA
- nyap1 (neuronal tyrosine-phosphorylated phosphoinositide-3-kinase adaptor 1): acts upstream of or within, IEA | involved in, IBA

Genes annotated directly: involved in, IBA (80):
- ankrd27 (ankyrin repeat domain 27)
- bdnf (brain-derived neurotrophic factor)
- cntnap1 (contactin associated protein 1)
- dbn1 (drebrin 1)
- dbnl (drebrin like)
- gas7 (growth arrest specific 7)
- LOC100486032 (motor neuron and pancreas homeobox protein 1-like)
- LOC100487727 (protein phosphatase 1 regulatory subunit 12A)
- LOC100490567 (TRAF2 and NCK-interacting protein kinase)
- LOC100493985 (serine/threonine-protein kinase dst1-like)
- LOC100495971 (traf2 and NCK-interacting protein kinase)
- LOC100496269 (traf2 and NCK-interacting protein kinase)
- LOC101730221 (traf2 and NCK-interacting protein kinase-like)
- LOC101730936 (serine/threonine-protein kinase shk1/pak1-like)
- LOC101732101 (traf2 and NCK-interacting protein kinase)
- LOC101732166 (serine/threonine-protein kinase mig-15-like)
- LOC101732328 (serine/threonine-protein kinase mig-15)
- LOC101732794 (traf2 and NCK-interacting protein kinase-like)
- LOC101733330 (STE20/SPS1-related proline-alanine-rich protein kinase-like)
- LOC101733468 (traf2 and NCK-interacting protein kinase-like)
- LOC101733778 (traf2 and NCK-interacting protein kinase)
- LOC101734770 (mucin-2-like)
- LOC101735228 (traf2 and NCK-interacting protein kinase-like)
- LOC105947043 (traf2 and NCK-interacting protein kinase-like)
- LOC108645249 (serine/threonine-protein kinase mig-15-like)
- LOC108645269 (uncharacterized LOC108645269)
- LOC108645372 (serine/threonine-protein kinase mig-15-like)
- LOC108645398 (serine/threonine-protein kinase mig-15-like)
- LOC108645634 (serine/threonine-protein kinase dst1)
- LOC108645698 (shootin-1-like)
- LOC108648112 (traf2 and NCK-interacting protein kinase)
- LOC116406651 (serine/threonine-protein kinase dst1-like)
- LOC116406964 (serine/threonine-protein kinase mig-15-like)
- LOC116406965 (serine/threonine-protein kinase mig-15-like)
- LOC116406966 (serine/threonine-protein kinase mig-15-like)
- LOC116406967 (serine/threonine-protein kinase mig-15-like)
- LOC116406968 (serine/threonine-protein kinase mig-15-like)
- LOC116406969 (serine/threonine-protein kinase mig-15-like)
- LOC116406970 (serine/threonine-protein kinase mig-15-like)
- LOC116406971 (serine/threonine-protein kinase mig-15-like)
- LOC116406972 (serine/threonine-protein kinase dst4-like)
- LOC116406975 (serine/threonine-protein kinase mig-15-like)
- LOC116407991 (serine/threonine-protein kinase dst1-like)
- LOC116407992 (serine/threonine-protein kinase mig-15-like)
- LOC116408021 (serine/threonine-protein kinase mig-15-like)
- LOC116408051 (serine/threonine-protein kinase dst1-like)
- LOC116408223 (serine/threonine-protein kinase mig-15-like)
- LOC116408587 (traf2 and NCK-interacting protein kinase-like)
- LOC116409467 (traf2 and NCK-interacting protein kinase-like)
- LOC116409475 (traf2 and NCK-interacting protein kinase-like)
- LOC116409704 (traf2 and NCK-interacting protein kinase-like)
- LOC116410387 (traf2 and NCK-interacting protein kinase-like)
- LOC116410493 (traf2 and NCK-interacting protein kinase-like)
- LOC116410878 (serine/threonine-protein kinase mig-15-like)
- LOC116410899 (mitogen-activated protein kinase kinase kinase kinase 4-like)
- LOC116411572 (traf2 and NCK-interacting protein kinase-like)
- LOC116411592 (traf2 and NCK-interacting protein kinase-like)
- LOC116411656 (traf2 and NCK-interacting protein kinase-like)
- LOC116411657 (serine/threonine-protein kinase mig-15-like)
- LOC116411660 (traf2 and NCK-interacting protein kinase-like)
- LOC116411710 (traf2 and NCK-interacting protein kinase-like)
- LOC116412251 (mitogen-activated protein kinase kinase kinase kinase 4-like)
- LOC116412310 (serine/threonine-protein kinase mig-15-like)
- LOC116412384 (mitogen-activated protein kinase kinase kinase kinase 4-like)
- map4k4 (mitogen-activated protein kinase kinase kinase kinase 4)
- mink1 (misshapen-like kinase 1)
- mnx1 (motor neuron and pancreas homeobox 1)
- myo16 (myosin XVI)
- nckap1 (NCK-associated protein 1)
- nckap1l (NCK-associated protein 1-like)
- ngf (nerve growth factor)
- nrk (Nik related kinase)
- ntf4 (neurotrophin 4)
- pacsin1 (protein kinase C and casein kinase substrate in neurons 1)
- ppip5k1 (diphosphoinositol pentakisphosphate kinase 1)
- ppp1r12a (protein phosphatase 1 regulatory subunit 12A)
- ppp1r12c (protein phosphatase 1 regulatory subunit 12C)
- shtn1 (shootin 1)
- tnik (TRAF2 and NCK interacting kinase)
- ventx2.2 (VENT homeobox 2, gene 2)

Further genes annotated to more specific terms (157):
abitram, actg1, ankrd16, ankrd55, aplp1, aplp2, app, arhgef25, ark2c, boc, bsg, btbd3, cdk5, cdk5r1, cdk5r2, celsr2, chl1, chn1, cntn1, cntn2, cntn4, cntn5, ctnna2, ctnnd2, cyfip1,
cyfip2, dag1, dcc, dchs2, dclk1, dock10, dock7, draxin, dscaml1, efna1, efna2, efna3, efna4, efna5, efnb1, efnb2, efnb3, enah, epha2, epha3, epha4, epha5, epha6, epha7, epha8,
ephb1, ephb2, ephb3, ephb4, evl, flrt3, foxb1, impact, isl2, kifbp, l1cam, lama1, lama3, lama5, lamb1, lamb3, lamb4, lamc2, llph, LOC100488704, LOC100494394, LOC100494929, LOC100498128, LOC108645842, map1a,
map1b, map1s, map6, mycbp2, myo10.2, myot, neo1, nexn, nfasc, notch1, notch3, nptn, nptx1, nrcam, nrn1, nrn1l, nrp1, nrp2, ntn1, ntn4, ntng1, ntng2, pak1, plppr4, plxna1,
plxna4, ptpro, qars1, rac3, robo1, ryk, sdc2, sdk2, sema3a, sema3b, sema3c, sema3d, sema3e, sema3f, sema3fl, sema4a, sema4b, sema4c, sema4d, sema5b, sema6a, sema6b, sema6c, sema6d, sema7a,
slc39a12, slit1, slit2, slit3, slitrk1, slitrk2, slitrk3, slitrk4, slitrk5, slitrk6, smo, spast, spg11, sptbn4, ssna1, stk35, tenm1, tenm2, tenm3, tenm4, tmem108, ulk1, ulk2, unc5a, unc5b,
unc5c, unc5d, usp33, vasp, XB22169588, XB5969698, zdhhc17
